# MYCN

Organism: Homo sapiens
Source: miEAA, TransmiR Transcription factors precursor

microRNAs (740):
hsa-mir-664b hsa-mir-548h-3 hsa-mir-6783 hsa-mir-548f-1 hsa-mir-3140 hsa-mir-4800 hsa-mir-598 hsa-mir-320b-1 hsa-mir-4470 hsa-mir-579 hsa-mir-3191 hsa-mir-3605 hsa-mir-6733 hsa-mir-4254 hsa-mir-4695 hsa-mir-548j hsa-mir-3610 hsa-mir-4644 hsa-mir-6080 hsa-mir-634 hsa-mir-548e hsa-mir-10396a hsa-mir-3135a hsa-mir-6084 hsa-mir-6802
hsa-mir-6730 hsa-mir-6132 hsa-mir-6070 hsa-mir-6804 hsa-mir-4754 hsa-mir-1291 hsa-mir-6777 hsa-mir-12119 hsa-mir-93 hsa-mir-124-1 hsa-mir-4786 hsa-mir-212 hsa-mir-12115 hsa-mir-7161 hsa-mir-4749 hsa-mir-3909 hsa-mir-6848 hsa-mir-19b-2 hsa-mir-4764 hsa-mir-4522 hsa-mir-941-2 hsa-mir-3913-1 hsa-mir-6837 hsa-mir-6895 hsa-mir-2681
hsa-mir-3176 hsa-mir-101-1 hsa-mir-6778 hsa-mir-424 hsa-mir-1182 hsa-mir-4428 hsa-mir-4485 hsa-mir-612 hsa-mir-1286 hsa-mir-551a hsa-mir-4767 hsa-mir-1225 hsa-mir-567 hsa-mir-148a hsa-mir-4751 hsa-mir-643 hsa-mir-4441 hsa-mir-421 hsa-mir-1184-1 hsa-mir-7107 hsa-mir-1287 hsa-mir-6843 hsa-mir-5091 hsa-mir-4765 hsa-mir-548l
hsa-mir-34a hsa-mir-345 hsa-mir-4647 hsa-mir-6805 hsa-mir-658 hsa-mir-6745 hsa-mir-6864 hsa-mir-3175 hsa-mir-6719 hsa-mir-4666a hsa-mir-4651 hsa-mir-6874 hsa-mir-7111 hsa-mir-450a-1 hsa-mir-6779 hsa-mir-503 hsa-mir-6737 hsa-mir-1252 hsa-mir-4289 hsa-mir-152 hsa-mir-181a-2 hsa-mir-4504 hsa-mir-23b hsa-mir-6780a hsa-mir-27b
hsa-mir-6796 hsa-mir-6803 hsa-mir-6757 hsa-mir-1226 hsa-mir-5090 hsa-mir-106b hsa-mir-6075 hsa-mir-1302-10 hsa-mir-10392 hsa-mir-4660 hsa-mir-10398 hsa-mir-6894 hsa-mir-124-3 hsa-mir-4285 hsa-mir-450b hsa-mir-4740 hsa-mir-330 hsa-mir-1204 hsa-mir-1843 hsa-mir-3150a hsa-mir-4999 hsa-mir-1268b hsa-mir-1207 hsa-mir-6786 hsa-mir-4326
hsa-mir-6758 hsa-mir-1234 hsa-mir-4438 hsa-mir-8085 hsa-mir-1253 hsa-mir-1227 hsa-mir-5186 hsa-mir-548a-3 hsa-mir-569 hsa-mir-556 hsa-mir-3202-1 hsa-mir-4787 hsa-mir-942 hsa-mir-937 hsa-mir-21 hsa-mir-5089 hsa-mir-616 hsa-mir-9-3 hsa-mir-24-2 hsa-mir-7108 hsa-mir-3180-3 hsa-mir-8075 hsa-mir-663a hsa-mir-5690 hsa-mir-4681
hsa-mir-10525 hsa-mir-3651 hsa-mir-6767 hsa-mir-4797 hsa-mir-7705 hsa-mir-6856 hsa-mir-1205 hsa-mir-4479 hsa-mir-657 hsa-mir-744 hsa-mir-3155a hsa-mir-3178 hsa-mir-542 hsa-mir-6755 hsa-mir-1237 hsa-mir-6865 hsa-mir-7-1 hsa-mir-1825 hsa-mir-6854 hsa-mir-3125 hsa-mir-6862-1 hsa-mir-548c hsa-mir-6747 hsa-mir-324 hsa-mir-92a-2
hsa-mir-3622a hsa-mir-5088 hsa-mir-4804 hsa-mir-5191 hsa-mir-4659a hsa-mir-5684 hsa-mir-3944 hsa-mir-4523 hsa-mir-4672 hsa-mir-1537 hsa-mir-4750 hsa-mir-7854 hsa-mir-5582 hsa-mir-3620 hsa-mir-125b-2 hsa-mir-1307 hsa-mir-6780b hsa-mir-6124 hsa-mir-6784 hsa-mir-1302-2 hsa-mir-6782 hsa-mir-4480 hsa-mir-5687 hsa-mir-4642 hsa-mir-193a
hsa-mir-550a-2 hsa-mir-6505 hsa-mir-5189 hsa-mir-5579 hsa-mir-3613 hsa-mir-3609 hsa-mir-296 hsa-mir-6807 hsa-mir-4519 hsa-mir-621 hsa-mir-3926-1 hsa-mir-4745 hsa-mir-4794 hsa-mir-6766 hsa-mir-3614 hsa-mir-548s hsa-mir-191 hsa-mir-6506 hsa-mir-3065 hsa-mir-544b hsa-mir-6819 hsa-mir-5188 hsa-mir-5704 hsa-mir-6717 hsa-mir-6729
hsa-mir-342 hsa-mir-1915 hsa-mir-6768 hsa-mir-12125 hsa-mir-7848 hsa-mir-548n hsa-mir-3917 hsa-mir-583 hsa-mir-450a-2 hsa-mir-635 hsa-mir-27a hsa-mir-580 hsa-mir-491 hsa-mir-625 hsa-mir-3180-4 hsa-mir-5006 hsa-mir-6825 hsa-mir-1200 hsa-mir-3138 hsa-mir-378a hsa-mir-1294 hsa-mir-6813 hsa-mir-4440 hsa-mir-6794 hsa-mir-636
hsa-mir-659 hsa-mir-24-1 hsa-mir-941-1 hsa-mir-608 hsa-mir-6838 hsa-mir-486-1 hsa-mir-550a-1 hsa-mir-4448 hsa-mir-601 hsa-mir-6816 hsa-mir-6763 hsa-mir-4742 hsa-mir-4635 hsa-mir-887 hsa-mir-7976 hsa-mir-4500 hsa-mir-548b hsa-mir-12114 hsa-mir-648 hsa-mir-940 hsa-mir-484 hsa-mir-5787 hsa-mir-4712 hsa-mir-6808 hsa-mir-1180
hsa-mir-326 hsa-mir-4654 hsa-mir-6829 hsa-mir-103a-1 hsa-mir-33a hsa-mir-3912 hsa-mir-6770-1 hsa-mir-1290 hsa-mir-5703 hsa-mir-6508 hsa-mir-218-2 hsa-mir-6728 hsa-mir-6529 hsa-mir-301b hsa-mir-6516 hsa-mir-6798 hsa-mir-6079 hsa-mir-182 hsa-mir-6859-3 hsa-mir-92b hsa-mir-7109 hsa-mir-941-5 hsa-mir-5001 hsa-mir-6821 hsa-mir-548v
hsa-mir-4724 hsa-mir-6806 hsa-mir-4801 hsa-mir-320b-2 hsa-mir-151a hsa-mir-183 hsa-mir-6861 hsa-mir-6851 hsa-mir-3680-2 hsa-mir-550a-3 hsa-mir-5585 hsa-mir-6751 hsa-mir-3193 hsa-mir-26b hsa-mir-568 hsa-mir-3064 hsa-mir-933 hsa-mir-4637 hsa-mir-607 hsa-mir-4722 hsa-mir-375 hsa-mir-5003 hsa-mir-6781 hsa-mir-378d-2 hsa-mir-9-1
hsa-mir-1255b-2 hsa-mir-4444-1 hsa-mir-4482 hsa-mir-5009 hsa-mir-641 hsa-mir-5697 hsa-mir-1302-11 hsa-mir-4766 hsa-mir-6509 hsa-mir-221 hsa-mir-6776 hsa-mir-3154 hsa-mir-6739 hsa-mir-6831 hsa-mir-128-2 hsa-mir-3141 hsa-mir-4467 hsa-mir-3943 hsa-mir-6879 hsa-mir-6734 hsa-mir-12127 hsa-mir-3618 hsa-mir-4648 hsa-mir-4639 hsa-mir-12136
hsa-mir-20a hsa-mir-3973 hsa-mir-4723 hsa-mir-18b hsa-mir-2276 hsa-mir-4781 hsa-mir-2467 hsa-mir-3941 hsa-mir-5587 hsa-mir-10395 hsa-mir-4663 hsa-mir-4685 hsa-mir-628 hsa-mir-181b-2 hsa-mir-630 hsa-mir-6855 hsa-mir-4714 hsa-mir-4442 hsa-mir-8082 hsa-mir-6741 hsa-mir-626 hsa-mir-3680-1 hsa-mir-5010 hsa-mir-181a-1 hsa-mir-12122
hsa-mir-5087 hsa-mir-3198-1 hsa-mir-6862-2 hsa-mir-1248 hsa-mir-139 hsa-mir-577 hsa-mir-5581 hsa-let-7i hsa-mir-5707 hsa-mir-1231 hsa-mir-6125 hsa-mir-3942 hsa-mir-5692c-2 hsa-mir-6775 hsa-mir-4747 hsa-mir-941-4 hsa-mir-4422 hsa-mir-3198-2 hsa-mir-20b hsa-mir-6815 hsa-mir-548o-2 hsa-mir-3649 hsa-mir-1256 hsa-mir-3200 hsa-mir-3157
hsa-mir-595 hsa-mir-6504 hsa-mir-4514 hsa-mir-3128 hsa-mir-6888 hsa-mir-762 hsa-mir-922 hsa-mir-548ac hsa-mir-590 hsa-mir-3648-2 hsa-mir-3658 hsa-mir-378j hsa-mir-4668 hsa-mir-1304 hsa-mir-1303 hsa-mir-6836 hsa-mir-6759 hsa-mir-620 hsa-mir-4796 hsa-mir-3164 hsa-mir-3177 hsa-mir-548aa-2 hsa-mir-10399 hsa-mir-548d-1 hsa-mir-7106
hsa-mir-92a-1 hsa-mir-33b hsa-mir-3654 hsa-mir-6762 hsa-mir-6883 hsa-mir-6842 hsa-mir-4744 hsa-mir-4453 hsa-mir-4292 hsa-mir-199b hsa-mir-605 hsa-mir-1322 hsa-mir-4705 hsa-mir-3714 hsa-mir-4521 hsa-mir-4761 hsa-mir-1284 hsa-mir-4706 hsa-mir-4729 hsa-mir-153-2 hsa-mir-5680 hsa-mir-17 hsa-mir-765 hsa-mir-600 hsa-mir-6772
hsa-mir-7704 hsa-mir-4424 hsa-mir-8055 hsa-mir-4297 hsa-mir-1244-1 hsa-mir-4449 hsa-mir-335 hsa-mir-132 hsa-mir-877 hsa-mir-22 hsa-mir-29c hsa-mir-3134 hsa-mir-548al hsa-mir-6501 hsa-mir-16-1 hsa-mir-1278 hsa-mir-4726 hsa-mir-19a hsa-mir-760 hsa-mir-6736 hsa-mir-1243 hsa-mir-586 hsa-mir-18a hsa-mir-632 hsa-mir-3192
hsa-mir-604 hsa-mir-1271 hsa-mir-3133 hsa-mir-4793 hsa-mir-3121 hsa-mir-6764 hsa-mir-1268a hsa-mir-7851 hsa-mir-7855 hsa-mir-7112 hsa-mir-12116 hsa-mir-4738 hsa-mir-3146 hsa-mir-4734 hsa-mir-10523 hsa-mir-4258 hsa-mir-6880 hsa-mir-340 hsa-mir-4512 hsa-mir-107 hsa-mir-548ar hsa-mir-876 hsa-mir-4700 hsa-mir-3163 hsa-mir-7706
hsa-mir-2277 hsa-mir-6732 hsa-mir-943 hsa-mir-6810 hsa-mir-3124 hsa-mir-2355 hsa-mir-1908 hsa-mir-4535 hsa-mir-2909 hsa-mir-140 hsa-mir-4633 hsa-mir-6754 hsa-mir-623 hsa-mir-8078 hsa-mir-1292 hsa-mir-1289-1 hsa-mir-210 hsa-mir-3115 hsa-mir-4671 hsa-mir-761 hsa-mir-1236 hsa-mir-7845 hsa-mir-6859-1 hsa-mir-6844 hsa-mir-592
hsa-mir-619 hsa-mir-4296 hsa-mir-6850 hsa-mir-6801 hsa-mir-611 hsa-mir-8063 hsa-mir-4782 hsa-mir-6832 hsa-mir-6878 hsa-mir-921 hsa-mir-4669 hsa-mir-1469 hsa-mir-5695 hsa-mir-6817 hsa-mir-1233-1 hsa-mir-4641 hsa-mir-96 hsa-mir-551b hsa-mir-1199 hsa-mir-4680 hsa-mir-4688 hsa-mir-708 hsa-let-7g hsa-mir-3137 hsa-mir-4508
hsa-mir-6511b-1 hsa-mir-3190 hsa-mir-4762 hsa-mir-6818 hsa-mir-147b hsa-mir-5588 hsa-mir-6877 hsa-mir-576 hsa-mir-3659 hsa-mir-5047 hsa-mir-6841 hsa-mir-497 hsa-mir-4256 hsa-mir-640 hsa-mir-339 hsa-mir-938 hsa-mir-7-2 hsa-mir-4315-2 hsa-mir-6849 hsa-mir-6515 hsa-mir-1183 hsa-mir-4257 hsa-mir-1296 hsa-mir-1285-1 hsa-mir-6512
hsa-mir-3935 hsa-mir-1343 hsa-mir-338 hsa-mir-5708 hsa-mir-505 hsa-mir-8072 hsa-mir-3662 hsa-mir-6770-3 hsa-mir-6840 hsa-mir-7110 hsa-mir-12130 hsa-mir-95 hsa-mir-128-1 hsa-mir-613 hsa-mir-3183 hsa-mir-562 hsa-mir-3678 hsa-mir-554 hsa-mir-6867 hsa-mir-4655 hsa-mir-3180-2 hsa-mir-23c hsa-mir-564 hsa-mir-6090 hsa-mir-3621
hsa-mir-10397 hsa-mir-661 hsa-mir-4741 hsa-mir-6789 hsa-mir-25 hsa-mir-28 hsa-mir-26a-2 hsa-mir-106a hsa-mir-3153 hsa-mir-6889 hsa-mir-5094 hsa-mir-30e hsa-mir-548aw hsa-mir-1914 hsa-mir-6773 hsa-mir-4721 hsa-mir-6824 hsa-mir-4511 hsa-mir-4315-1 hsa-mir-4498 hsa-mir-195 hsa-mir-11401 hsa-mir-30c-1 hsa-mir-3188 hsa-mir-3180-1
hsa-mir-7114 hsa-mir-3611 hsa-mir-4760 hsa-mir-7150 hsa-mir-5092 hsa-mir-6081 hsa-mir-3665 hsa-mir-185 hsa-mir-3657 hsa-mir-5696 hsa-mir-4525 hsa-mir-6513 hsa-mir-6761 hsa-mir-1293 hsa-mir-3938 hsa-mir-346 hsa-mir-5572 hsa-mir-4735 hsa-mir-5004 hsa-mir-2278 hsa-mir-6726 hsa-mir-6869 hsa-mir-4458 hsa-mir-4733 hsa-mir-4720
hsa-mir-378i hsa-mir-3120 hsa-mir-3173 hsa-mir-629 hsa-mir-4308 hsa-mir-1306 hsa-mir-548at hsa-mir-4731 hsa-mir-4477a hsa-mir-3940 hsa-mir-3652 hsa-mir-639 hsa-mir-4306 hsa-mir-6871 hsa-mir-181d hsa-mir-4263 hsa-mir-181b-1 hsa-mir-5682 hsa-mir-4755 hsa-mir-3127 hsa-mir-320a hsa-mir-363 hsa-mir-3650 hsa-mir-3691 hsa-mir-8089
hsa-mir-548as hsa-mir-664a hsa-mir-23a hsa-mir-1273c hsa-mir-3170 hsa-mir-4530 hsa-mir-1470 hsa-mir-941-3 hsa-mir-7156 hsa-mir-6771 hsa-mir-1288 hsa-mir-4515 hsa-mir-6882 hsa-mir-3671 hsa-mir-12135 hsa-mir-6797 hsa-mir-593 hsa-mir-29b-2 hsa-mir-155 hsa-mir-6847 hsa-mir-425 hsa-mir-3677 hsa-mir-4499 hsa-mir-101-2 hsa-mir-4295
hsa-mir-4768 hsa-mir-873 hsa-mir-3180-5 hsa-mir-146b hsa-mir-1302-3 hsa-mir-591 hsa-mir-15a hsa-mir-4774 hsa-mir-6511a-1 hsa-mir-153-1 hsa-mir-3122 hsa-mir-1538 hsa-mir-1301 hsa-mir-578 hsa-mir-3126 hsa-mir-4707 hsa-mir-10394 hsa-mir-4316 hsa-mir-130b hsa-mir-647 hsa-mir-6835 hsa-mir-589 hsa-mir-199a-1 hsa-mir-4517 hsa-mir-3199-2
hsa-mir-6800 hsa-mir-6866 hsa-mir-558 hsa-mir-19b-1 hsa-mir-555 hsa-mir-4469 hsa-mir-718 hsa-mir-3132 hsa-mir-2110 hsa-mir-3684 hsa-mir-939 hsa-mir-4779 hsa-mir-6787 hsa-mir-1206 hsa-mir-4657
